Organism: Bos taurus
Source: Gene Ontology annotations
Aspect: biological process
Evidence codes: IEA electronic annotation

Genes annotated directly (3):
- TBK1 (TANK binding kinase 1): involved in, IEA
- RNF31 (ring finger protein 31): involved in, IEA
- LRSAM1 (leucine rich repeat and sterile alpha motif containing 1): involved in, IEA

GO term: positive regulation of xenophagy
Any process that activates or increases the frequency, rate or extent of xenophagy.
Identifier: GO:1904417
Synonyms: up regulation of xenophagy; up-regulation of xenophagy; upregulation of xenophagy
Parent terms: is a positive regulation of macroautophagy; is a positive regulation of defense response; is a positive regulation of response to external stimulus; is a regulation of xenophagy
Regulates: positively regulates xenophagy
